Disease: mitochondrial complex III deficiency nuclear type 5
Species: Rattus norvegicus
Database: Alliance of Genome Resources disease annotations
Description: A mitochondrial complex III deficiency characterized by neonatal onset of severe metabolic acidosis associated with hyperammonemia and hypoglycemia and that has material basis in homozygous mutation in the UQCRC2 gene on chromosome 16p12.
Identifier: DOID:0080114
Synonyms: MC3DN5; UQCRC2-RELATED CONDITION
Parent terms: is a mitochondrial complex III deficiency
Evidence codes: IEA electronic annotation

Associated genes (1):
- Uqcrc2 (ubiquinol cytochrome c reductase core protein 2): implicated via orthology, IEA based on UQCRC2 (Hsa)
